microRNA set: Testicular Neoplasms
Species: Homo sapiens
Database: miEAA, HMDD precursor

microRNAs (8):
hsa-mir-486-1 hsa-mir-372 hsa-mir-371a hsa-mir-199a-1 hsa-mir-133b hsa-mir-199a-2 hsa-mir-629 hsa-mir-373
